# breast cancer cell

Organism: Homo sapiens
Source: Enrichr library Tissue Protein Expression from ProteomicsDB
Set type: proteins with high abundance in a cell line or tissue by mass spectrometry
Resource: https://www.proteomicsdb.org/

Genes (301):
ABCG1, ABHD13, ABHD14A, ACTL10, ACVR1, ADAD1, ADGRB3, ADIPOR2, AGTR1, ALMS1P1, ANKFN1, ANKH, ANKRD23, ANKRD9, APOBEC3F, ARRDC4, ARV1, ATP13A2, ATP9B, B3GALT2, B4GALNT3, B4GALT3, B4GALT7, BAALC, BBS1,
BCL2A1, BCORP1, BEX4, BTBD1, BTLA, C11orf40, C11orf71, C12orf76, C1orf210, CABP4, CD40LG, CDKN3, CELF4, CELSR2, CENPW, CERK, CHRD, CHRNA1, CHST12, CHST13, CHSY3, CIRBP-AS1, CITED4, CKLF, CLCN4,
CLDN12, CLEC5A, CMKLR2, CNBD1, CNTF, COL9A2, CSNK1G2, CSRNP2, CTC1, CXCL13, CYP4Z1, CYP7A1, DCUN1D3, DGKE, DGKH, DHX35, DNAJB14, DNAJB9, DPY19L3, DPY19L4, DYNLT4, DZANK1, ECM2, EGFL8, EIF2AK3,
ENPP5, EPHX4, ESR1, ETV4, ETV5, EVX2, EXOC3L2, FBXO8, FBXW4, FER1L6-AS1, FEV, FLVCR1, FOXD2, FPR3, FZD2, GABRR1, GAS1, GDF9, GFRA1, GJB5, GLT8D2, GNAT1, GPR132, GPR156, GPR19,
GPR4, GPRASP1, GUSBP1, GXYLT2, HACD4, HES6, HLA-DOB, HPN, HRH2, HTR3C, ICOS, ID2, IFI27L2, IFI44L, JPH3, KCNQ3, KCNRG, KLHL15, KRABD1, LEPROTL1, LGALS12, LMBRD2, LRFN5, LRP10, LRRC32,
LRRC8C, LRRC8E, LRTM2, LTAP1, LY96, LYSMD3, MBOAT2, MEI1, MFSD2B, MIGA1, MOBP, MPL, MREG, MRGPRG, NDST2, NINJ2, NIPA1, NIPA2, NLGN4Y, NPR2, NPSR1, NPY1R, NR1H2, NRSN2, OLFM3,
OPN3, OR10G6, OR2L13, OR4D6, OR4S2, OR52R1, OR8I2, ORAI2, ORMDL1, OSTM1, OTX1, P2RY4, P2RY6, PACC1, PAQR4, PARP16, PDGFC, PEX10, PGAP6, PHF19, PIGM, PIGQ, PIGX, PKIB, PLXNA2,
PODNL1, PPM1L, PRELID3B, PRSS33, PRSS53, RAB11FIP4, RAB26, RAB42, RHBDF1, RHOD, RHOU, RNF130, RNF133, RNFT1, SAT1, SCARA3, SCUBE2, SEC14L5, SERTAD2, SH3YL1, SIDT1, SIGLEC10, SIGLEC15, SIGLEC9, SLAMF6,
SLAMF7, SLC10A7, SLC15A3, SLC22A14, SLC25A23, SLC25A51, SLC25A52, SLC26A5, SLC28A2, SLC29A3, SLC2A8, SLC33A2, SLC38A12, SLC5A8, SLITRK6, SNAP25, SNED1, SNURFL, SNX21, SOX14, SPATA12, SPIN3, SPPL2B, SPTSSB, SRD5A3,
SREBF1, STC2, STK16, STON2, SYDE1, SYT1, SYT7, TAS1R1, TBC1D20, TCEAL9, TDRD12, TEX13A, TFEC, TGFB3, TLCD4, TLR4, TLR7, TM6SF1, TMC5, TMEM161A, TMEM168, TMEM186, TMEM218, TMEM273, TMEM59,
TMEM62, TMEM9, TNFSF4, TPGS1, TPRA1, TPST2, TRIL, TRIM13, TRPV4, TSKU, TSPAN5, TSPO, TTC41P, TTLL1, TTLL2, TUBG2, TYW1, UBTD2, UCP1, UPF3A, VANGL1, VANGL2, VTCN1, WHR1, WNT3,
WWP1, XXYLT1, YIPF1, YIPF2, ZBTB4, ZBTB41, ZDHHC12, ZDHHC16, ZDHHC6, ZFP82, ZFR2, ZNF165, ZNF182, ZNF223, ZNF300, ZNF319, ZNF425, ZNF605, ZNF670, ZNF688, ZNF699, ZNF750, ZNF75D, ZNRF4, ZSCAN16,
ZXDC
